TSR1
Homo sapiens, Enrichr library huMAP

Set type: proteins that physically interact with the named protein or belong to its complex
Resource: http://proteincomplexes.org/

Genes (12):
RPS3, RPS5, RPL11, DDX47, RPS15A, LYAR, RPS27, MYBBP1A, DHX30, RPL3, RPS9, RPS17
